transcription by RNA polymerase II
Gallus gallus, Gene Ontology annotations

The synthesis of RNA from a DNA template by RNA polymerase II (RNAP II), originating at an RNA polymerase II promoter. Includes transcription of messenger RNA (mRNA) and certain small nuclear RNAs (snRNAs).

Identifier: GO:0006366
Synonyms: transcription from Pol II promoter; transcription from RNA polymerase II promoter
Parent terms: is a DNA-templated transcription
Child terms with annotated genes: RNA polymerase II promoter clearance (4); transcription initiation at RNA polymerase II promoter (81); transcription elongation by RNA polymerase II (42); termination of RNA polymerase II transcription (5); mRNA transcription by RNA polymerase II (21); snRNA transcription by RNA polymerase II (7); transcription pausing by RNA polymerase II (4)
Aspect: biological process
Evidence codes: IBA biological aspect of ancestor; IEA electronic annotation; ISA sequence alignment; ISS sequence or structural similarity

Genes annotated directly (8):
- GTF2H5 (general transcription factor IIH subunit 5): involved in, IBA
- STAT3 (signal transducer and activator of transcription 3): involved in, ISS
- TBP (TATA-box binding protein): involved in, ISS; IEA
- EGR1 (early growth response 1): involved in, ISA PMID:9501495
- CDK9 (cyclin dependent kinase 9): involved in, IEA; ISS
- LOC107050177 (uncharacterized LOC107050177): involved in, IBA
- LHX1 (LIM homeobox 1): involved in, IEA; ISS
- ERCC3 (ERCC excision repair 3, TFIIH core complex helicase subunit): involved in, IEA; ISS

Genes annotated directly: involved in, IEA (33):
GTF2F2 MED4 RPAP1 TAF13 PRRX1 SUPT3H LOC421892 TBPL1 CDK12 A0A8V0XW40 POLR2A BRF2 NFIL3 GCM2 TAF4 NFKBIZ TAF1 GCM1 GTF2IRD1 TAF7 TCEB3 TBPL2 GTF2E1 MED16 THRA
GTF2H3 A0A8V0X772 PRDM4 TAF3 CCNK POLR2J TAF4B SNAPC5

Genes annotated directly: involved in, IBA; IEA (5):
POLR2C, GTF2H1, POLR2L, POLR2F, POLR2E

Further genes annotated to more specific terms (117):
SUPT4H1, SGF29, SSU72, MAZ, ELL, SNAPC1, CTR9, ATF2, IWS1, INTS9, SUPT5H, ELOF1, MED1, ICE2, TAF10, RPRD1A, INTS4, N6AMT1, POLR2I, TFCP2, INTS1, CCNH, BRD3, TCEA3, XRN2,
OGG1, TAF2, A0A8V0ZKV7, ATF4, INTS7, LOC428778, ENY2, EAF1, APOBEC2, PHF2, SUPT6H, GTF2H2, WDR82, ADRM1, NELFE, ARID5B, EP300, VWA9, SART3, TAF8, TET2, GTF2A2, DR1, POLR2D, ESR1,
NOC2L, RBM14, NR1H3, RTF1, RPRD1B, INTS10, INTS5, INTS11, LEO1, PCF11, RARA, A0A8V0X885, GTF2A1, PPP2CB, KMT2A, CDK7, TCEANC2, BRD7, RXRA, PCID2, VPS72, VDR, RAD54L2, RBX1, INTS15,
SETX, ATAD2B, TET1, SSRP1, GTF2A1L, PAF1, ELOB, KDM5A, TCEA2, PRMT3, ELL2, INTS3, SNAPC3, INTS6, AICDA, WBP2, SETD2, WDR61, CDC73, TCEANC, SNAPC4, TAF11, OCLN, NELFA, BRD2,
MNAT1, GTF2E2, ATAD2, INTS2, TAF9, EAF2, HIRA, TCEA1, SMARCB1, INTS12, KAT7, PPP2CA, PPP1R36, ASH2L, PPP1CA, ZIC3, GLYR1
